# SH3 Domain Binding (GO:0017124)

Organism: Homo sapiens
Source: Enrichr library GO Molecular Function 2026
Set type: genes annotated to a Gene Ontology molecular function
Resource: http://www.geneontology.org/

Genes (50):
EVL, ADAM12, REPS1, KHDRBS1, RAD9A, ADAM9, PTPN22, DNM2, MICAL1, PLSCR1, PTPN12, WAS, MAPT, CRK, ESPN, DRD4, GRB2, GPX1, ELMO1, DAB2IP, SOCS7, ABI2, CBLC, LANCL1, CD2AP,
ADAM15, PRKN, AFAP1L2, CYBA, CD3E, RUFY2, MAPK15, DPYSL3, SHANK1, NCF1, RUFY1, ARHGAP27, CRB3, CABYR, SKAP1, SHANK3, WASF2, MYPN, ABI1, NOXA1, CBL, WIPF1, SGIP1, AKAP5, CNTNAP1
